Organism: Homo sapiens
Source: Harmonizome dataset PFOCR Pathway Figure Associations 2023
Set type: pathway

Genes (9):
- AR (androgen receptor)
- BAD (BCL2 associated agonist of cell death)
- ERBB2 (erb-b2 receptor tyrosine kinase 2)
- ERBB3 (erb-b2 receptor tyrosine kinase 3)
- GRB2 (growth factor receptor bound protein 2)
- GSK3B (glycogen synthase kinase 3 beta)
- JUN (Jun proto-oncogene, AP-1 transcription factor subunit)
- MDM2 (MDM2 proto-oncogene)
- SHE (Src homology 2 domain containing E)

Gene list: PMC1502396__F1
The interaction between the AR and the ErbB/MAPK pathway (Pathway Figure Optical Character Recognition, )
Study: PMC1502396
Link: https://pfocr.wikipathways.org/figures/PMC1502396__F1.html
